Hypertrophy
Homo sapiens, DisGeNET, all sources

UMLS: C0020564
Class: Pathologic Function

Score 0.3 or more (18):
AGER, AGT, AHR, ANGPT1, CDKN1A, CREM, CSF3, EDN1, F2, MT-ATP6, MT-CO1, NPY, MAPK1, MAPK3, PTEN, RLN1, TRPC6, SIRT1
